Organism: Caenorhabditis elegans
Source: WormBase phenotype annotations

Genes whose perturbation gives this phenotype (10):
- C09G4.4 (uncharacterized protein): (RNAi) WBPaper00038168
- isw-1 (Chromatin-remodeling complex ATPase chain isw-1): (RNAi) WBPaper00038168
- lin-35 (Retinoblastoma-like protein homolog lin-35): (RNAi) WBPaper00038168
- lin-52 (Protein lin-52): (allele) WBPaper00064107
- mes-2 (Histone-lysine N-methyltransferase mes-2): (RNAi) WBPaper00038168
- mes-3 (Polycomb protein mes-3): (RNAi) WBPaper00038168
- mes-4 (Histone-lysine N-methyltransferase mes-4): (RNAi) WBPaper00038168
- mes-6 (Polycomb protein mes-6): (RNAi) WBPaper00038168
- mrg-1 (Mortality factor related protein 1): (RNAi) WBPaper00038168
- sumv-2 (Protein sumv-2): (RNAi) WBPaper00038168

Phenotype: high temperature induced L1 arrest
Animals undergo an irreversible high temperature-induced developmental arrest during the first larval stage.
Identifier: WBPhenotype:0001986
Parent terms: is a L1 arrest; is a organism heat response variant
